GO term: secondary active transmembrane transporter activity
Species: Xenopus tropicalis
Database: Gene Ontology annotations
Description: Enables the transfer of a solute from one side of a membrane to the other, up its concentration gradient. The transporter binds the solute and undergoes a series of conformational changes. Transport works equally well in either direction and is driven by a chemiosmotic source of energy, not direct ATP coupling. Secondary active transporters include symporters and antiporters.
Identifier: GO:0015291
Synonyms: coupled carrier; electrochemical potential-driven transporter activity; porter activity; porters; secondary carrier-type facilitators
Parent terms: is a active transmembrane transporter activity
Child terms with annotated genes: phosphate transmembrane transporter activity (12); tricarboxylate secondary active transmembrane transporter activity (1); secondary active sulfate transmembrane transporter activity (10); uniporter activity (5); symporter activity (100); antiporter activity (75); thyroid hormone transmembrane transporter activity (2); secondary active monocarboxylate transmembrane transporter activity (14)
Aspect: molecular function
Evidence codes: IBA biological aspect of ancestor; IEA electronic annotation

Genes annotated directly: enables, IEA (5):
- slc4a8 (solute carrier family 4, sodium bicarbonate cotransporter, member 8)
- slc4a7 (solute carrier family 4, sodium bicarbonate cotransporter, member 7)
- slc4a10 (solute carrier family 4, sodium bicarbonate transporter, member 10)
- slc4a5 (solute carrier family 4 member 5)
- slc4a9 (solute carrier family 4 member 9)

Genes annotated directly: enables, IBA (8):
- slco3a1 (solute carrier organic anion transporter family member 3A1)
- slco1c1 (solute carrier organic anion transporter family member 1C1)
- slco1a2 (solute carrier organic anion transporter family member 1A2)
- slco5a1 (solute carrier organic anion transporter family member 5A1)
- slco2a1 (solute carrier organic anion transporter family member 2A1)
- slco2b1 (solute carrier organic anion transporter family member 2B1)
- slco4c1 (solute carrier organic anion transporter family member 4C1)
- slco1b3 (solute carrier organic anion transporter family member 1B3)

Further genes annotated to more specific terms (175):
clcn3, LOC100487899, slc12a5, slc38a2, slc24a2, slc6a8, slc6a6, slc25a3, slc9a9, slc39a6, slc45a3, slc12a9, slc37a2, LOC101732756, slc26a4l, slc10a2, mfsd2b, slc9d1, inhbc, slc4a2, slc4a4, slc10a3, slc34a2, slc7a11, slc26a3.2,
slc8a1, slc6a3, slc16a1, slc20a1, slc9a6, mcub, slc18a1.4, slc25a24, slc1a1, slc35d2, slc6a14, LOC100496215, slc39a10, slc13a4, slc10a4, slc24a4, slc26a2.2, slc9a2l, slc37a1, slc1a6, xpr1, slc18a2, slc26a2, slc35e4, slc9a2,
slc2a13, LOC100496635, mfsd2a, slc8a2, slc39a4, slc7a6, slc23a2, ankh, slc18a1.5, LOC100496642, slc34a3, slc12a3l, LOC100495963, slc13a2, slc5a8, slc26a5, slc4a11, slc39a14, slc6a15, slc5a10, slc13a4l, slc5a6, slc25a26, slc6a7, slc9a3,
slc26a1, slc26a4.3, slc1a2, LOC105947015, mfsd12, slc25a4, slc18a1.7, letm1, slc12a1, slc6a9, slc24a5, slc26a3, slc12a2, slc9a7, slc26a6, slc5a9, slc1a4, pex7, slc45a2, slc25a30, slc26a11, slc45a1, slc8a3, slc16a2, slc16a12,
XB5944457, slc18a1, slc37a4, slc6a2, slc6a20, slco4a1, slc6a14.2, slc12a3, slc10a6, slc25a5, slc5a12, slc1a7, slc5a2, slc11a1, slc20a2, slc28a1, lyl1, slc5a5, LOC100127794, slc13a1, slc6a5, slc1a5, slc6a8l, slc19a1, slc30a8,
slc4a3, slc39a8, slc32a1, slc39a12, slc6a11, slc26a3.3, slc35c1, slc17a7, slc28a3, slc12a6, slc9a5, slc24a3, slc35d1, slc1a3, slc24a1, LOC100489305, slc9a4, slc6a12, slc12a4, slc25a1, slc9a1, slc9a8, slc47a1, slc6a7l, slc13a3,
zfyve9, slc17a9, slc13a5, slc39a5, slc5a7-like.2, slc47a2, clcn7, LOC100489463, slc18a1.3, slc26a7, slc35e1, XB5937757, mcu, slc10a1, slc36a1, slc18a1.8, slc6a4, LOC100498108, LOC100488353, slc30a5, slc12a8, slc4a1, slc9b2, slc5a7, slc6a1
